# taf4b

Organism: Homo sapiens
Source: Harmonizome dataset GeneRIF Biological Term Annotations
Set type: biological term
Association: gene-biological term associations from literature-supported statements describing functions of genes
Measurement: association by literature curation

TAF4b RNA polymerase II, TATA box binding protein (TBP)-associated factor, 105kDa. TATA binding protein (TBP) and TBP-associated factors (TAFs) participate in the formation of the TFIID protein complex, which is involved in initiation of transcription of genes by RNA polymerase II. This gene encodes a cell type-specific TAF that may be responsible for mediating transcription by a subset of activators in B cells. Three transcript variants encoding two different isoforms have been found for this gene. [provided by RefSeq, Jun 2014] (NCBI Entrez Gene Database, 6875)

Genes (5):
TAF4B, JUN, TAF4, ZMYND15, MYC
